Organism: Homo sapiens
Source: miEAA, GO Annotations indirect mature

microRNAs (232):
hsa-miR-520d-3p hsa-miR-6719-3p hsa-miR-744-5p hsa-miR-764 hsa-miR-138-2-3p hsa-miR-6873-3p hsa-miR-539-3p hsa-miR-4254 hsa-miR-340-3p hsa-miR-335-5p hsa-miR-6506-5p hsa-miR-6732-3p hsa-miR-3678-3p hsa-miR-520h hsa-miR-6869-5p hsa-miR-1205 hsa-miR-4454 hsa-miR-301a-5p hsa-miR-23a-3p hsa-miR-30b-5p hsa-miR-6764-5p hsa-miR-519b-3p hsa-miR-181b-5p hsa-miR-30c-5p hsa-miR-3674
hsa-miR-3928-5p hsa-miR-218-1-3p hsa-miR-5583-5p hsa-miR-30a-5p hsa-miR-181a-2-3p hsa-miR-487a-3p hsa-miR-27b-3p hsa-miR-4308 hsa-miR-378a-5p hsa-miR-6837-5p hsa-let-7i-5p hsa-miR-3129-3p hsa-miR-4646-5p hsa-miR-510-3p hsa-miR-642a-3p hsa-miR-4747-5p hsa-miR-520a-3p hsa-miR-3660 hsa-miR-518a-5p hsa-miR-519a-3p hsa-miR-25-3p hsa-miR-6817-3p hsa-miR-409-3p hsa-miR-92b-3p hsa-miR-6810-3p
hsa-miR-20b-5p hsa-miR-6852-5p hsa-miR-1-3p hsa-miR-377-3p hsa-miR-340-5p hsa-miR-128-3p hsa-miR-182-5p hsa-miR-19a-3p hsa-miR-98-5p hsa-miR-642b-3p hsa-miR-7977 hsa-miR-302c-3p hsa-miR-128-1-5p hsa-miR-6747-3p hsa-miR-30d-5p hsa-miR-4674 hsa-miR-6790-3p hsa-miR-485-3p hsa-miR-6783-3p hsa-miR-3163 hsa-miR-130b-5p hsa-miR-4255 hsa-miR-106a-5p hsa-miR-6878-3p hsa-miR-6813-3p
hsa-miR-665 hsa-miR-4437 hsa-miR-99a-3p hsa-miR-4685-5p hsa-miR-6891-3p hsa-miR-616-5p hsa-miR-526b-3p hsa-miR-186-3p hsa-miR-6836-3p hsa-miR-17-5p hsa-miR-520f-3p hsa-miR-6730-3p hsa-miR-520g-3p hsa-miR-301b-5p hsa-miR-493-5p hsa-miR-653-3p hsa-miR-1915-3p hsa-miR-6072 hsa-miR-7108-3p hsa-miR-548n hsa-miR-4760-3p hsa-miR-6833-3p hsa-miR-1343-3p hsa-miR-3680-5p hsa-miR-877-3p
hsa-miR-640 hsa-miR-373-3p hsa-miR-4731-5p hsa-miR-193b-3p hsa-miR-423-5p hsa-miR-181a-5p hsa-miR-181b-2-3p hsa-miR-199a-5p hsa-miR-1236-3p hsa-miR-376a-5p hsa-miR-4420 hsa-miR-6089 hsa-miR-6744-3p hsa-miR-17-3p hsa-miR-548c-3p hsa-miR-5007-3p hsa-miR-92a-3p hsa-miR-155-5p hsa-miR-205-5p hsa-miR-33a-3p hsa-miR-503-5p hsa-miR-22-3p hsa-miR-552-5p hsa-miR-6801-3p hsa-miR-6073
hsa-miR-519c-3p hsa-miR-302a-3p hsa-miR-6780a-3p hsa-miR-1224-3p hsa-miR-939-3p hsa-miR-16-5p hsa-miR-6515-3p hsa-miR-7110-3p hsa-miR-889-3p hsa-miR-301a-3p hsa-miR-363-3p hsa-miR-6758-3p hsa-miR-20a-5p hsa-miR-519d-3p hsa-miR-142-3p hsa-miR-374a-5p hsa-miR-636 hsa-miR-4662a-3p hsa-miR-1225-3p hsa-miR-6806-3p hsa-miR-5196-5p hsa-miR-210-5p hsa-miR-7111-3p hsa-miR-26b-5p hsa-miR-26a-5p
hsa-miR-302d-3p hsa-miR-195-3p hsa-miR-5589-5p hsa-miR-8068 hsa-miR-6809-3p hsa-miR-6837-3p hsa-miR-371b-5p hsa-miR-520c-3p hsa-miR-3159 hsa-miR-367-3p hsa-miR-6827-3p hsa-miR-21-5p hsa-miR-204-3p hsa-miR-520b-3p hsa-miR-3158-5p hsa-miR-372-5p hsa-miR-6881-3p hsa-miR-4768-5p hsa-miR-1184 hsa-miR-4779 hsa-miR-382-5p hsa-miR-181b-3p hsa-miR-181d-5p hsa-miR-6829-3p hsa-miR-3943
hsa-miR-7852-3p hsa-miR-484 hsa-miR-504-5p hsa-miR-150-5p hsa-miR-6752-3p hsa-miR-106b-5p hsa-miR-302b-3p hsa-miR-548az-5p hsa-miR-512-3p hsa-miR-4326 hsa-miR-4526 hsa-miR-32-5p hsa-miR-373-5p hsa-miR-5089-5p hsa-miR-6784-5p hsa-miR-760 hsa-miR-4999-3p hsa-miR-615-3p hsa-miR-30e-5p hsa-miR-3934-5p hsa-miR-381-3p hsa-miR-3121-3p hsa-miR-4757-5p hsa-miR-619-5p hsa-miR-574-3p
hsa-miR-200a-5p hsa-miR-6736-3p hsa-miR-6742-3p hsa-miR-543 hsa-miR-6821-3p hsa-miR-505-5p hsa-miR-372-3p hsa-let-7e-5p hsa-miR-1273h-3p hsa-miR-23b-3p hsa-miR-4753-3p hsa-miR-200b-5p hsa-miR-124-3p hsa-miR-128-2-5p hsa-miR-4286 hsa-miR-6781-5p hsa-miR-19b-3p hsa-miR-371a-5p hsa-miR-181c-5p hsa-miR-6778-3p hsa-miR-125a-3p hsa-miR-3184-5p hsa-miR-4690-5p hsa-miR-520e-3p hsa-miR-302e
hsa-miR-6791-3p hsa-miR-544a hsa-miR-548t-5p hsa-miR-212-5p hsa-miR-3918 hsa-miR-93-5p hsa-miR-127-5p

microRNA set: clathrin coat assembly (GO:0048268)
